# cone-rod dystrophy 21

Organism: Mus musculus
Source: Rat Genome Database disease ontology annotations
Evidence codes: IAGP association of genotype and phenotype; ISO sequence orthology

A cone-rod dystrophy that has material basis in homozygous or compound heterozygous mutation in the DRAM2 gene on chromosome 1p13.

Genes annotated directly (1):
- Dram2 (DNA-damage regulated autophagy modulator 2): IAGP from MouseDO; ISO from OMIM; ISO from ClinVar PMID:25741868

Identifier: DOID:0081447
Synonyms: CORD21; DRAM2-RELATED DISORDER
Parent terms: is a cone-rod dystrophy; is a autosomal recessive disease
